Organism: Candidozyma auris
Source: Gene Ontology annotations
Aspect: biological process
Further genes annotated only to more specific terms: 3842
Evidence codes: IEA electronic annotation

Genes annotated directly: acts upstream of or within, IEA (9):
CJI97_001559, CJI97_001668, CJI97_001815, CJI97_001864, CJI97_002588, CJI97_003840, CJI97_004598, CJI97_004767, CJI97_005529

GO term: cellular process
Any process that is carried out at the cellular level, but not necessarily restricted to a single cell. For example, cell communication occurs among more than one cell, but occurs at the cellular level.
Identifier: GO:0009987
Synonyms: cell physiology; cellular physiological process
Parent terms: is a biological_process
Child terms with annotated genes: septum digestion after cytokinesis (4); cell killing (1); protein folding (56); microtubule-based process (45); cell cycle (173); cell communication (213); cell adhesion (7); establishment or maintenance of cell polarity (20); signal transduction (198); metabolic process (2637); cell death (1); cell growth (1); vesicle-mediated transport (143); cell cycle process (158); actin filament-based process (42); RNA folding (1); cellular developmental process (15); cell division (37); cellular localization (251); maintenance of location in cell (6); cellular response to stimulus (392); transmembrane transport (515); microtubule organizing center localization (1); process utilizing autophagic mechanism (20); cell wall organization or biogenesis (36); cellular component organization or biogenesis (423); cell aggregation (22); cell-cell fusion (6); export from cell (20); nutrient storage (14); cellular detoxification (18)
